microRNA set: NONHSAG003287
Species: Homo sapiens
Database: miEAA, NPInter mature

microRNAs (100):
hsa-miR-449b-3p hsa-miR-490-3p hsa-miR-223-3p hsa-miR-106a-3p hsa-miR-520d-5p hsa-miR-140-3p hsa-miR-374b-3p hsa-miR-188-3p hsa-miR-520c-3p hsa-miR-455-3p hsa-miR-424-5p hsa-miR-30d-3p hsa-miR-519d-3p hsa-miR-3167 hsa-miR-143-3p hsa-miR-590-3p hsa-miR-6835-3p hsa-miR-301b-3p hsa-miR-34a-3p hsa-miR-152-3p hsa-miR-365b-3p hsa-miR-520f-3p hsa-miR-487a-3p hsa-miR-340-5p hsa-miR-382-5p
hsa-miR-129-5p hsa-miR-16-1-3p hsa-miR-361-3p hsa-miR-130a-3p hsa-miR-503-3p hsa-miR-4429 hsa-miR-21-3p hsa-miR-199a-5p hsa-miR-758-3p hsa-miR-18b-5p hsa-miR-5590-3p hsa-miR-372-3p hsa-miR-497-3p hsa-miR-5688 hsa-miR-376c-3p hsa-miR-433-3p hsa-miR-409-5p hsa-miR-224-5p hsa-miR-20b-3p hsa-miR-410-3p hsa-miR-154-3p hsa-miR-3129-5p hsa-miR-34c-5p hsa-miR-373-3p hsa-miR-93-3p
hsa-miR-371a-3p hsa-miR-320d hsa-miR-302e hsa-miR-6866-3p hsa-miR-19b-1-5p hsa-miR-142-3p hsa-miR-15b-5p hsa-miR-3666 hsa-miR-488-3p hsa-miR-30e-3p hsa-miR-520a-5p hsa-miR-449a hsa-miR-365a-3p hsa-miR-302a-3p hsa-miR-384 hsa-miR-613 hsa-miR-195-3p hsa-miR-320b hsa-miR-320c hsa-miR-520e-3p hsa-miR-520b-3p hsa-miR-139-3p hsa-miR-4770 hsa-miR-30b-3p hsa-miR-5195-3p
hsa-miR-135b-5p hsa-miR-155-3p hsa-miR-4295 hsa-miR-145-3p hsa-miR-543 hsa-miR-202-3p hsa-miR-494-3p hsa-miR-22-3p hsa-miR-130b-3p hsa-miR-18a-3p hsa-miR-301a-3p hsa-miR-103a-2-5p hsa-miR-302d-3p hsa-miR-1224-3p hsa-miR-454-3p hsa-miR-526b-3p hsa-miR-106b-3p hsa-miR-369-3p hsa-miR-374a-3p hsa-miR-4735-5p hsa-miR-7-2-3p hsa-miR-6088 hsa-miR-302b-3p hsa-miR-199b-5p hsa-miR-495-3p
